spondyloepiphyseal dysplasia with congenital joint dislocations
Homo sapiens, DISEASES (Jensen lab), knowledge channel; confidence from 1 to 5

A spondyloepiphyseal dysplasia that is characterized by short stature of prenatal onset, joint dislocations (knees, hips, radial heads), club feet, and limitation of range of motion that can involve all large joints.

Identifier: DOID:0050813
Synonyms: CDMD; chondrodysplasia with multiple dislocations; CHST3-RELATED DISORDER; CHST3-related skeletal dysplasia; HSD; humero-spinal dysostosis
Parent terms: is a physical disorder; is a spondyloepiphyseal dysplasia

Genes annotated directly (1):
- CHST3 (carbohydrate sulfotransferase 3): confidence 5, MedlinePlus
